Organism: Mus musculus
Source: Gene Ontology annotations
Aspect: biological process
Evidence codes: IMP mutant phenotype

Genes annotated directly (2):
- Oxtr (oxytocin receptor): involved in, IMP PMID:16249339
- Gja1 (gap junction protein, alpha 1): acts upstream of or within, IMP PMID:20089884

GO term: milk ejection reflex
A reflex that occurs in response to suckling, beginning with a nerve impulse from a receptor in the mammary gland and ending with the ejection of milk from the gland. Signaling never reaches a level of consciousness.
Identifier: GO:0060156
Synonyms: milk ejection
Parent terms: is a body fluid secretion; is a secretion by tissue; is a reflex; part of lactation
